Organism: Mus musculus (genes given as human orthologs)
Source: Harmonizome dataset Allen Brain Atlas Adult Mouse Brain Tissue Gene Expression Profiles
Set type: tissue
Association: gene-tissue associations by differential expression of gene across tissues
Measurement: gene expression by in situ hybridization

High expression (256):
KNDC1, GLIPR1L2, MLPH, IGLON5, ST8SIA2, CADM3, MESP2, STMN2, ATP2B3, OPTC, ZNF12, DIDO1, WSCD2, H1-0, GFM2, STX1B, SRGAP2, ATP1B2, GIT2, PCGF2, ARHGAP33, NEUROD1, PAGR1, PSPC1, CHGB,
KCNT1, GPR63, SMG1, CORO2B, MAP7D1, FGF7, LURAP1, CHERP, APPL2, ACOT2, ZNF717, KCNC1, SPRY3, CEP76, PCP2, ABLIM1, PIEZO1, CDC42EP4, STK17B, SPOP, PPP1R18, GNG13, RNF19B, CDIN1, MTCH2,
HHEX, B3GALNT2, MTCL1, RGL3, ODF2, RPS6KA1, RDH11, DOK1, GDF10, MAX, PYCR1, SLC1A6, ALS2, PPP6R2, PTPRR, CHN2, MMP25, DGKD, CBLN3, PCSK6, ELAVL3, MMP24, INPP5B, PTCHD4, HEATR5B,
HBEGF, ETV1, B3GNT5, GRM4, SYNDIG1, ERC1, UBL7, ITPRIPL2, LGI4, PAXBP1, GPR137C, DIPK2A, PRPF38B, TIMP4, ST3GAL2, CASQ2, ARHGAP31, SLC9A3, SYNE1, CHD7, H4C16, FAM107B, PITPNM1, ZBTB46, MTUS1,
SNRK, UBN2, SMARCD2, GRIA4, ACKR1, DAO, LHPP, PIM1, STRN3, SOS1, RNF112, CDC42BPA, LOC100507656, GRID2, DUSP5, CBLN1, ATP2A3, CDH15, SLC35C1, EIF2AK2, PELP1, DAP, HIPK2, SKI, PDE5A,
PRDM16, DUSP10, KCNN3, TATDN2, FAM107A, RCOR2, SIX2, NFIC, ARHGAP5, RASAL3, GFY, PHC2, NREP, MAN2A2, NR1I2, ASPH, DDX17, UBE2L3, SPTB, ACSBG1, TMEM109, TMEM145, GRIK2, KHNYN, MPP3,
LHX1, RPRD1B, RAD21, ZIC2, HERPUD2, TEX261, DOCK9, PAQR6, LALBA, MPP7, HOPX, DNM3, TMEM91, ASTN2, IL16, PCBP4, CYTH3, FOXP4, PES1, THEM4, EXPH5, PTPRZ1, PHACTR3, TMEM59L, TREH,
PLXDC1, RNF43, BTG1, C1orf21, RELN, STAP2, POLR1B, ARAP1, TRPC3, NOBOX, DPF3, ARRB1, FAM117A, TTLL5, APLP2, MTSS1, NFIA, ZNF687, GRIN2C, EN2, CARD6, PEPD, LHX9, NPAS3, CEP295NL,
POGK, INPP5E, SLC7A8, ZNF219, EHD2, TJP2, OR51B6, SLC20A2, LCAT, PMM2, PREX2, AFF1, PLEKHD1, KIT, ARFGAP1, SYBU, FRS2, WIZ, SNRNP200, EMC7, GALNT13, CRTAM, GAREM2, PI16, ZNF445,
ANXA6, HCN4, ATXN7L1, FABP2, ZIC1, ATN1, PROK2, PCED1A, JMJD1C, KCNK10, DPP6, TCF20, MYBPC3, PLA2G2F, PTPRM, MYBPC1, SMC3, PEX10, LIN7A, PHACTR4, CCNI, OTOG, CCL3L3, SNAI1, IMPDH1,
CALB2, DNAJC12, HNRNPU, SCN1B, TMEM154, NAT8B

Low expression (175):
SLC2A9 DPP4 SLC22A1 RCCD1 EHF CLEC7A PRR15L CLEC4A ABCB7 NCAPG2 SH3GL3 DCLRE1C NR0B1 AMHR2 CSN2 SLC13A1 PGAP1 LYPD8 CCND2 SLC12A1 ZNF226 ANKRD17 BATF3 OPN1LW ALX3
FLT3LG REG4 GNAT2 PRDM1 FMO2 SLC25A43 CWH43 CALCRL GABRR1 SSPN RHBG EFNA4 OR7C1 PTPRH SLC39A11 PAWR HGF KISS1R ADRB1 ZFP64 FANCL SLF1 SACK1B KCNJ2 GTSF1
FGF4 ADCY4 NR2E1 ALK ACTN2 FIGLA GOLGA4 CAV3 NEIL2 OR10A2 CD79B RAPSN PUM1 RAPGEF6 CELF5 YBEY CAPN6 HAUS6 PDGFC SRPX PGLYRP3 P2RX1 CPB2 AHRR NKAPD1
RXFP1 FZD10 SLC10A2 BAIAP2L2 PNOC GATA1 PLEK CYP8B1 SPINK1 LIPT1 STAG3 ENTPD8 LEF1 DEDD ALDOB SCP2D1 NTSR2 MEIG1 CWC25 LY96 DNAJB9 PCDHA5 ANGPTL7 FFAR2 LRTM1
DSG4 DLX6 LTO1 TMPRSS15 ALOX15 BLOC1S3 ADAM20 PEX2 SNAPC5 SLCO1A2 TGFBR1 GTF2H3 PTPN11 RGS9BP FOXM1 ZNF189 UBE2E1 WNT2 TLR2 PAOX PPARA IL36R UGT2A1 RBL1 TP53INP1
SLCO4C1 ATF7 CATSPERZ ANKRD1 CFI ZNF524 BTN2A2 GABRR2 BPI TNFSF15 IRF8 GALNT5 TEKT3 DPEP2 RAC2 KLK9 CASP6 UTP4 MYOCD DRD3 MSL3 RGS18 CCNYL1 GDF5 CST5
LRIT2 GBP3 SLC35F4 NR5A1 SMIM5 UFL1 OTX1 MCTP1 FGR FBXW4 TRAIP AFAP1L1 OR8H1 MED11 LCT PNMT CASP4 IFITM3 NLRP9 IL10 TAS2R10 ELF1 ARHGAP19 VPS51 GDPD3

Set: hindbrain
The posterior of the three primary divisions of the developing vertebrate brain or the corresponding part of the adult brain that includes the cerebellum, the medulla oblongata, and in mammals the pons and that controls autonomic functions and equilibrium. (BRENDA Tissue and Enzyme Source Ontology, BTO_0000672)
